GO term: platelet aggregation
Species: Gallus gallus
Database: Gene Ontology annotations
Description: The adhesion of one platelet to one or more other platelets via adhesion molecules.
Identifier: GO:0070527
Synonyms: blood platelet aggregation
Parent terms: is a homotypic cell-cell adhesion; part of platelet activation
Aspect: biological process
Evidence codes: IBA biological aspect of ancestor; IEA electronic annotation

Genes annotated directly (3):
- FGL1B (fibrinogen like 1B): involved in, IBA
- FGA (fibrinogen alpha chain): involved in, IBA
- BLOC1S4 (biogenesis of lysosomal organelles complex 1 subunit 4): involved in, IBA

Genes annotated directly: involved in, IBA; IEA (4):
FERMT3, FGB, FGG, ITGB3

Genes annotated directly: involved in, IEA (7):
- AXL (AXL receptor tyrosine kinase)
- ENTPD1 (ectonucleoside triphosphate diphosphohydrolase 1)
- P2RY12 (purinergic receptor P2Y12)
- PEAR1 (platelet endothelial aggregation receptor 1)
- RAP2B (RAP2B, member of RAS oncogene family)
- SLC6A4 (solute carrier family 6 member 4)
- TUBB1 (tubulin beta 1 class VI)
